# Postsynaptic congenital myasthenic syndromes ORPHA:98913

Organism: Homo sapiens
Source: Enrichr library Orphanet Augmented 2021
Set type: genes associated with a disease
Resource: http://www.orphadata.org/

Genes (111):
- ACTA1 (actin alpha 1, skeletal muscle)
- ACTC1 (actin alpha cardiac muscle 1)
- ACTN2 (actinin alpha 2)
- ACTN3 (actinin alpha 3)
- AGRN (agrin)
- AK9 (adenylate kinase 9)
- ALPK3 (alpha kinase 3)
- ANKRD2 (ankyrin repeat domain 2)
- APOL5 (apolipoprotein L5)
- ART1 (ADP-ribosyltransferase 1)
- ASB10 (ankyrin repeat and SOCS box containing 10)
- ASB5 (ankyrin repeat and SOCS box containing 5)
- ATP2A1 (ATPase sarcoplasmic/endoplasmic reticulum Ca2+ transporting 1)
- C10orf71 (chromosome 10 open reading frame 71)
- CACNA1S (calcium voltage-gated channel subunit alpha1 S)
- CACNG1 (calcium voltage-gated channel auxiliary subunit gamma 1)
- CASQ1 (calsequestrin 1)
- CASQ2 (calsequestrin 2)
- CAV3 (caveolin 3)
- CAVIN4 (caveolae associated protein 4)
- CDH15 (cadherin 15)
- CHRNA1 (cholinergic receptor nicotinic alpha 1 subunit)
- CHRNB1 (cholinergic receptor nicotinic beta 1 subunit)
- CHRND (cholinergic receptor nicotinic delta subunit)
- CHRNE (cholinergic receptor nicotinic epsilon subunit)
- CKM (creatine kinase, M-type)
- COL13A1 (collagen type XIII alpha 1 chain)
- COX6A2 (cytochrome c oxidase subunit 6A2)
- CSRP3 (cysteine and glycine rich protein 3)
- DES (desmin)
- DHRS7C (dehydrogenase/reductase 7C)
- DMPK (DM1 protein kinase)
- DOK7 (docking protein 7)
- DUSP13B (dual specificity phosphatase 13B)
- FLNC (filamin C)
- FNDC5 (fibronectin type III domain containing 5)
- HJV (hemojuvelin BMP co-receptor)
- HMCN2 (hemicentin 2)
- HRC (histidine rich calcium binding protein)
- HSPB2 (heat shock protein family B (small) member 2)
- HSPB3 (heat shock protein family B (small) member 3)
- HSPB7 (heat shock protein family B (small) member 7)
- IP6K3 (inositol hexakisphosphate kinase 3)
- JPH2 (junctophilin 2)
- KBTBD13 (kelch repeat and BTB domain containing 13)
- KLHL30 (kelch like family member 30)
- KLHL38 (kelch like family member 38)
- KLHL40 (kelch like family member 40)
- KLHL41 (kelch like family member 41)
- LDB3 (LIM domain binding 3)
- LMOD2 (leiomodin 2)
- LRP4 (LDL receptor related protein 4)
- LRRC14B (leucine rich repeat containing 14B)
- LRRC30 (leucine rich repeat containing 30)
- MSTN (myostatin)
- MUSK (muscle associated receptor tyrosine kinase)
- MYADML2 (myeloid associated differentiation marker like 2)
- MYBPC2 (myosin binding protein C2)
- MYF5 (myogenic factor 5)
- MYF6 (myogenic factor 6)
- MYH1 (myosin heavy chain 1)
- MYH2 (myosin heavy chain 2)
- MYH6 (myosin heavy chain 6)
- MYH7 (myosin heavy chain 7)
- MYH8 (myosin heavy chain 8)
- MYL1 (myosin light chain 1)
- MYL11 (myosin light chain 11)
- MYL2 (myosin light chain 2)
- MYL3 (myosin light chain 3)
- MYMK (myomaker, myoblast fusion factor)
- MYOD1 (myogenic differentiation 1)
- MYOG (myogenin)
- MYOZ1 (myozenin 1)
- MYOZ2 (myozenin 2)
- MYPN (myopalladin)
- NEB (nebulin)
- NMRK2 (nicotinamide riboside kinase 2)
- NRAP (nebulin related anchoring protein)
- PDLIM3 (PDZ and LIM domain 3)
- PGAM2 (phosphoglycerate mutase 2)
- PITX3 (paired like homeodomain 3)
- PPP1R3A (protein phosphatase 1 regulatory subunit 3A)
- PRKAG3 (protein kinase AMP-activated non-catalytic subunit gamma 3)
- RAPSN (receptor associated protein of the synapse)
- RBM24 (RNA binding motif protein 24)
- RPL7P3 (ribosomal protein L7 pseudogene 3)
- SCN4A (sodium voltage-gated channel alpha subunit 4)
- SEMA6C (semaphorin 6C)
- SGCA (sarcoglycan alpha)
- SGCG (sarcoglycan gamma)
- SLN (sarcolipin)
- SMPX (small muscle protein X-linked)
- SMYD1 (SET and MYND domain containing 1)
- SPEG (striated muscle enriched protein kinase)
- SRL (sarcalumenin)
- SRPK3 (SRSF protein kinase 3)
- STYXL2 (serine/threonine/tyrosine interacting like 2)
- SYNPO2L (synaptopodin 2 like)
- SYPL2 (synaptophysin like 2)
- TNNC1 (troponin C1, slow skeletal and cardiac type)
- TNNC2 (troponin C2, fast skeletal type)
- TNNI1 (troponin I1, slow skeletal type)
- TPM2 (tropomyosin 2)
- TRDN (triadin)
- TRIM54 (tripartite motif containing 54)
- TRIM55 (tripartite motif containing 55)
- TRIM63 (tripartite motif containing 63)
- VGLL2 (vestigial like family member 2)
- XIRP1 (xin actin binding repeat containing 1)
- XIRP2 (xin actin binding repeat containing 2)
- YIPF7 (Yip1 domain family member 7)
